Organism: Drosophila melanogaster
Source: Alliance of Genome Resources disease annotations
Evidence codes: IEA electronic annotation

Associated genes (3):
- Pvr (PDGF- and VEGF-receptor related): marker via orthology, IEA based on Pdgfra (Rno), Pdgfrb (Rno)
- Pvf1 (PDGF- and VEGF-related factor 1): marker via orthology, IEA based on Pdgfa (Rno), Pdgfb (Rno)
- l(3)07882 (lethal (3) 07882): implicated via orthology, IEA based on NOP14 (Sce)

Disease: oligohydramnios
A placenta disease that is characterized by a deficiency of amniotic fluid sometimes resulting in an embryonic defect through adherence between embryo and amnion.
Identifier: DOID:12215
Synonyms: antepartum oligohydramnios; oligohydramnios - delivered
Parent terms: is a placenta disease; is a Pregnancy Complications
